# steroid 21-monooxygenase activity

Organism: Rattus norvegicus
Source: Gene Ontology annotations
Aspect: molecular function
Evidence codes: IBA biological aspect of ancestor; IDA direct assay; IEA electronic annotation

Catalysis of the reaction: A C(21) steroid + [reduced NADPH--hemoprotein reductase] + O2 = a 21-hydroxy-C(21)-steroid + [oxidized NADPH--hemoprotein reductase] + H2O.

Genes annotated directly (1):
- Cyp21a1 (cytochrome P450, family 21, subfamily a, polypeptide 1): enables, IDA PMID:9408081; IEA; IBA

Further genes annotated to more specific terms (1):
Cyp2d4

Identifier: GO:0004509
Synonyms: steroid 21-hydroxylase activity
Parent terms: is a steroid hydroxylase activity; is a oxidoreductase activity, acting on paired donors, with incorporation or reduction of molecular oxygen, reduced flavin or flavoprotein as one donor, and incorporation of one atom of oxygen
Child terms with annotated genes: 17-hydroxyprogesterone 21-hydroxylase activity (1); progesterone 21-hydroxylase activity (2)
